Gene list: HP_WADDLING_GAIT
Species: Homo sapiens
Database: MSigDB 2026.2.Hs, Human Phenotype Ontology
Description: Waddling gait. Weakness of the hip girdle and upper thigh muscles, for instance in myopathies, leads to an instability of the pelvis on standing and walking. If the muscles extending the hip joint are affected, the posture in that joint becomes flexed and lumbar lordosis increases. The patients usually have difficulties standing up from a sitting position. Due to weakness in the gluteus medius muscle, the hip on the side of the swinging leg drops with each step (referred to as Trendelenburg sign). The gait appears waddling. The patients frequently attempt to counteract the dropping of the hip on the swinging side by bending the trunk towards the side which is in the stance phase (in the German language literature this is referred to as Duchenne sign). Similar gait patterns can be caused by orthopedic conditions when the origin and the insertion site of the gluteus medius muscle are closer to each other than normal, for instance due to a posttraumatic elevation of the trochanter or pseudarthrosis of the femoral neck. [PMID:27770207]
Exact source: HP:0002515

Members (129):
TRAPPC11, MATN3, ACTA1, SYNE2, POGZ, DAG1, HACE1, FN1, DOK7, VCP, PHEX, COMP, COLQ, SMARCAL1, ANO5, DPAGT1, ALG14, COL13A1, FLNC, COL9A1, SYT2, VAPB, TNNT1, COL9A2, SPEG,
HSPB8, TGFB2, IDH1, SLC26A2, MUSK, DSTYK, BGN, GFPT1, ASAH1, SLC39A13, MORC2, KBTBD13, TTI1, COL6A3, MYPN, MAP3K20, TRAPPC10, AP4E1, DNAJB6, TRIM32, DYNC1H1, AP4S1, NEFL, HNRNPA2B1, PTH1R,
UFSP2, COL2A1, SLC34A3, NOG, DMD, CFL2, PREPL, SYNE1, KLHL41, RYR1, FEM1B, SGCG, YY1, DEAF1, MYH2, SGCA, ALPL, HNRNPA1, ACAN, COL6A1, MBTPS1, FGD4, SMN1, FKBP14, LTBP4,
GMPPB, NEFH, POMT1, HSPG2, CCN6, LMNA, GALNS, LAMB2, COL9A3, MYH7, SGCB, COL6A2, PLEKHG5, CHST3, TPM3, LMOD3, TRPV4, AP4M1, TUBA4A, TGFB1, CANT1, SLC34A1, TNNC2, ACBD5, LAMA2,
SLC6A17, TRIM63, AP4B1, FKRP, BIN1, FDX2, CHKB, TMEM43, COL10A1, CCN2, DPM3, HACD1, COL12A1, NEB, FHL1, TPM2, SELENON, IFIH1, DYM, MMP13, SCN4A, SPG7, BICD2, ALG2, EMD,
LRP5, POC1A, TTN, ARHGAP19
